Organism: Saccharomyces cerevisiae S288C
Source: Alliance of Genome Resources disease annotations
Evidence codes: IEA electronic annotation

Associated genes (1):
- RPD3 (histone deacetylase RPD3): marker via orthology, IEA based on Hdac2 (Rno)

Disease: bronchitis
A bronchial disease that is an inflammation of the bronchial tubes. It is caused by bacteria and viruses. The disease has symptom cough with mucus, has symptom shortness of breath, has symptom low fever and has symptom chest tightness.
Identifier: DOID:6132
Synonyms: acute bronchitis; Bronchitides; chest cold; chest infection; chronic bronchitis; CI - chest infection
Parent terms: is a bronchial disease; is a Inflammation; is a Respiratory Tract Infections
